Organism: Homo sapiens
Source: DisGeNET, all sources
Class: Finding

Score 0.1 to 0.3 (133):
ABL1, ACTG2, JAG1, BMP2, RUNX2, CDH11, COL1A1, COL2A1, NKX2-5, ELN, EZH2, GPC4, FGD1, FGF10, FGFR3, FGFR2, FLII, FLNA, FUT8, GATA4, GATA6, GDF1, GJA5, GTF2I, HBA1,
HBA2, HRAS, KCNJ2, KRAS, LFNG, LIMK1, LRP2, LRP5, MAN2B1, MEF2C, NFIA, NOTCH2, NRAS, PAK1, PIK3CA, POLE, PPP2CA, PSPH, PTEN, PYCR1, ALDH18A1, RFC2, SCN8A, SKIC2, SLC6A8,
SMARCA2, CDKL5, ABCC8, TBX1, TAFAZZIN, TCF12, TFAP2B, TRPS1, TWIST1, CLIP2, YY1, ZIC1, ZIC2, PCGF2, BRPF1, PPM1D, PEX3, CASK, EED, BAZ1B, AIP, RECQL4, CHST3, ADAMTS3, GTF2IRD1,
SKIC3, PTDSS1, CUL7, WASHC5, RBM8A, AMMECR1, CITED2, DEAF1, DLL3, RAI1, POLR3A, IQSEC2, TAB2, CAMTA1, OBSL1, ZFPM2, SUZ12, PIGN, SH2B1, SETBP1, ZBTB20, TBL2, CCDC22, ANKRD11, SLC25A24,
RLIM, TBC1D7, WAC, ACTL6B, PHIP, TENT5A, MBD5, THOC2, GATAD2B, IFIH1, NSD1, COLEC11, FAT4, EHMT1, TCTN2, GPR101, CCDC8, ANTXR1, RNF135, HES7, CCNQ, CHST14, RIPPLY2, NKX2-6, GATA5,
MESP2, CCBE1, CKAP2L, FLCN, KANSL1, UNC80, SH3PXD2B, KIF7

Disease: Broad forehead
UMLS: C1849089
